# Hyperexplexia

Organism: Homo sapiens
Source: Harmonizome dataset DisGeNET Gene-Phenotype Associations
Set type: phenotype
Association: gene-phenotype associations curated from genetic association studies
Measurement: genetic association by data aggregation from genome-wide association and other genetic association studies

Genes (13):
- ARHGEF9 (Cdc42 guanine nucleotide exchange factor 9)
- BRAF (B-Raf proto-oncogene, serine/threonine kinase)
- CTNNB1 (catenin beta 1)
- CTSD (cathepsin D)
- EPHA3 (EPH receptor A3)
- GARS1 (glycyl-tRNA synthetase 1)
- GGTA1 (glycoprotein alpha-galactosyltransferase 1 (inactive))
- GLRA1 (glycine receptor alpha 1)
- GLRB (glycine receptor beta)
- GPHN (gephyrin)
- SCN8A (sodium voltage-gated channel alpha subunit 8)
- SLC6A5 (solute carrier family 6 member 5)
- SLC7A10 (solute carrier family 7 member 10)

Link: https://www.disgenet.org/browser/0/1/0/C0234166
